Organism: Homo sapiens
Source: ENCORI (starBase), predicted sites supported by Argonaute CLIP-seq

Targets (318):
HNRNPC, JMJD1C, NHLRC2, USP8, ZNF37A, PPP4R3A, DDHD2, TTLL7, ELK3, ZSWIM6, RORA, ZBTB10, C1QBP, RRP15, SESN2, LRATD2, AFF4, SMC4, KHNYN, MN1, SNX27, CCNG1, GRPEL2, SLC25A33, RAPH1,
LRRC58, HNRNPR, CBX3, RNF14, TCF4, TRAK1, RBM27, CUL3, ZNF791, G3BP1, TERF2IP, ARL2BP, AL096711.2, GOLPH3, WDFY3, AVL9, TEAD1, ETNK1, AXL, ATP2A2, PIGM, ZNF367, TMEM127, TRIM2, EEF1E1,
PID1, PSMD12, CAB39, ITGAV, SLC7A11, LPGAT1, SRSF5, CREBRF, GOLGB1, MAPK8, EPB41, RDH10, PGK1, BRWD3, RIOK1, RASSF3, BATF3, TMEM248, PANK3, CCDC43, GTF2A1, PAFAH1B1, EFNB2, NCOA4, PRKAB2,
DTX3L, ANLN, RHOBTB3, STAU2, ERLIN2, TJAP1, BEND4, TBL1X, HMG20A, IL6ST, FSD1L, MANEA, NFIB, CHERP, RCAN2, FEZ2, SLC39A6, TMEM167A, EIF2AK1, EGLN3, CBX4, PI15, PPP6R3, PLEKHA3, PRKAR1A,
NAB1, NUCKS1, SLC31A1, REG1B, FSAF1, PTPN4, RPRD2, ZFP36L1, THBS1, PEX5L, CALM1, LAMC1, TAF11, CDK6, HOXB3, NUDT16, TBC1D2B, H3-3B, TSLIG2, WNK1, HECTD4, RAB14, PCDHGC3, PDLIM5, C1QTNF6,
RHOA, TPD52, GPAM, ZMAT3, ELL2, PHF6, GTF3C4, RND3, HSDL1, CELF1, SELENOI, ECHDC1, NRCAM, DTL, GAPVD1, UBE2J1, DSG2, ZNF223, LIFR, HDIP1, UBE2Z, SSR3, ATP6V0D1, RHOT1, WASL,
SNN, AHR, KCNH8, SSX2IP, PRRC2C, NPR3, NAT10, CNTNAP1, NCEH1, SDHAF2, ONECUT2, INPP5F, SNX1, RNF40, MME, VMA21, CBX1, SLC39A10, HSP90AA1, PDZD8, PRKAR2B, SERP1, ERC1, ADD3, M6PR,
WDR76, CCNL1, SLC25A40, SDC4, MRPL42, SLTM, LPP, PROX1, TMX3, RSPRY1, MTHFR, ZNF275, NXPE3, MBNL3, CCDC6, RSL24D1, YAP1, PAICS, ESM1, YIPF5, LCP1, PREB, UNC13B, CELF2, EML4,
SLC26A2, KLF10, ATP11C, BCL2L2, RRM2B, PIK3AP1, HIPK3, SPCS3, AHNAK2, LCOR, ETV5, IPO7, TMCO1, HOMEZ, PTDSS1, NFKBIZ, CLK4, PPP4R3B, PDHX, RC3H1, KRT7, ARFGEF3, YPEL5, RUNX1, DDX21,
CALD1, PBDC1, GAN, SOCS6, PGM3, SACS, SEPTIN2, CYP51A1, ZRANB1, BPNT2, ZNF587, ACSL6, CD44, TMEM123, CLEC17A, SMAD5, SH3PXD2A, MMP1, SAPCD2, NRAS, GNAQ, ATG14, TRIM47, TNFRSF10B, HIPK2,
DKK1, ANKRD11, LMTK2, PGM2L1, SREK1, CD9, QKI, CDC5L, SLC16A1, RNF111, MMP16, ITSN1, ZCCHC10, ZNF652, ATL3, TFRC, AMD1, RNF182, RABEP1, ADAMTS12, CALCRL, FYCO1, WAPL, PRKAA2, KIAA0408,
ZNF516, OCRL, TMEM170B, MTAP, PUM2, MMUT, ZNF592, ZNF217, TIMM10B, PAPPA, HMOX1, MYO6, MEF2D, SHANK2, PPP4R2, MKLN1, EPB41L5, ADAM9, ARHGAP5, CLCN5, AEN, CASP2, SLC9A6, TANC2, ZNF451,
CREB1, GMFB, THBD, ACSL4, RERE, SLC16A14, TRAF6, VKORC1L1, SHOC2, SOX5, SCOC, CACYBP, MAP2, STARD4, OCIAD1, IP6K2, SAV1, NFE2L1

microRNA: hsa-miR-518f-5p
